# competitive fitness: abnormal

Organism: Candida albicans SC5314
Source: Candida Genome Database phenotype annotations

The ability of a mutant strain to grow or survive under conditions of direct competition with wild type or other mutants.

Genes whose perturbation gives this phenotype (3):
- FLO8 (Flo8p): null, homozygous diploid, classical genetics, mutant outcompetes wt in the absence of antibiotics in mice, but not the presence PMID:38448595
- EFG1 (KilA-N domain-containing central transcriptional regulator EFG1): null, homozygous diploid, classical genetics, mutant outcompetes wt in the absence of antibiotics in mice, but not the presence PMID:38448595
- NRG1 (Nrg1p): null, homozygous diploid, classical genetics, mutant outcompetes wt in the absence of antibiotics in mice, but not the presence PMID:38448595
